GO term: response to molecule of bacterial origin
Species: Macaca mulatta
Database: Gene Ontology annotations
Description: Any process that results in a change in state or activity of an organism (in terms of movement, secretion, enzyme production, gene expression, etc.) as a result of a stimulus by molecules of bacterial origin such as peptides derived from bacterial flagellin.
Identifier: GO:0002237
Synonyms: response to bacteria associated molecule; response to bacterial associated molecule; response to bacterium associated molecule
Parent terms: is a response to external biotic stimulus; part of response to bacterium
Child terms with annotated genes: detection of molecule of bacterial origin (9); response to bacterial lipoprotein (7); response to peptidoglycan (6); response to lipopolysaccharide (144); response to lipoteichoic acid (3); cellular response to molecule of bacterial origin (112)
Aspect: biological process
Evidence codes: IEA electronic annotation; ISS sequence or structural similarity

Genes annotated directly (4):
- CD14 (CD14 molecule): involved in, IEA
- CXCL8 (C-X-C motif chemokine ligand 8): involved in, IEA
- TNFAIP3 (TNF alpha induced protein 3): involved in, IEA
- IL10 (interleukin 10): involved in, IEA; ISS

Further genes annotated to more specific terms (154):
TRIB1, CTSG, IL1B, SCARB1, NR1H4, NXPE3, IRF5, PPBP, VIM, LBP, IRAK3, CCL28, NFKB1, PYCARD, HAVCR2, TNF, NLRP3, NQO1, PLAA, FBXO3, IRAK2, OTUD5, GSK3B, MAPKAPK3, NLRP7,
CHMP5, CXCL13, TLR2, AXL, NR1D1, CD36, SHPK, CTR9, GFI1, IL12A, RAC1, IL38, NOCT, MAPKAPK2, IRAK1, RHOA, INAVA, A0A5F7ZLK6, CXCL6, S100A8, IRAK4, PDCD4, NR1H3, CPS1, IL23R,
PLSCR3, NR4A1, PELI1, GCH1, IL36A, TLR9, MMP8, LDOC1, XIAP, TIRAP, TLR4, MAPK14, LY96, BPI, CCR7, PF4V1, SMAD6, CXCL10, TREM2, SERPINE1, FZD5, TNIP1, NOS3, PLSCR4, NOD2,
ZFP36, PAF1, ZC3H12A, TNFRSF1A, SSC5D, AKAP8, IL18, CD180, F2R, TNFSF4, LOC706568, RPS6KA3, CCL27, JAK2, NFKBIL1, TRIM41, CYP27B1, NOS2, TICAM1, CYRIB, IL36G, CX3CR1, CEBPB, TLR6, CD6,
SBNO2, RELA, ADAM17, FOXP1, XBP1, CXCL9, BCL10, CCR5, TRAF6, ADAM9, E2F1, FER, TAB2, IFNAR1, STAT1, RARA, STAP1, SRR, SNCA, TLR10, MALT1, ACOD1, NFKBIB, ANKRD1, TNIP3,
IL1A, SPI1, ERBIN, IL36B, IL37, NOS1, NUGGC, CDC73, CD200, DAB2IP, NR1I2, SLPI, TLR1, IL36RN, PALM3, HMGB2, TNIP2, TRIM6, PF4, PPM1E, LOC701946, MTDH, WNT5A, PLCG2, ABCA1,
TNFRSF1B, AHR, CACTIN, TNFRSF11A
